vulval cell
Caenorhabditis elegans, WormBase anatomy annotations

Hermaphrodite vulva

Identifier: WBbt:0004432
Parent terms: is a vulval syncytia precursor

Genes expressed here (2):
- nhr-57 (Nuclear hormone receptor family member nhr-57): WBPaper00056812
- mab-5 (Homeobox protein mab-5): WBPaper00001798
